Trip13 (thyroid hormone receptor interactor 13)
Mus musculus, RegNetwork

Targets (106):
Kif20b Kif11 Cdt1 Ckap2l Orc1 Mcm7 Spag5 Ncaph Spc25 Tpx2 Kif23 Chtf18 Birc5 Dlgap5 Pold1 Ckap2 Kif22 Pclaf Cenpm Cdca2 Mki67 Nusap1 Cks2 Kntc1 Trip13
Cenpk Cks1b Fignl1 Lrr1 Cdca5 Cep55 Cip2a Ncapg2 Mcm4 Exo1 Tk1 Ccnb1 Rpgrip1l Uhrf1 Foxm1 Cenph Tipin Chd4 Sgo2a Smc4 Chaf1a Aurkb Tyms Plk1 Chek1
Aspm Aurka Gins1 Rrm1 Dbf4 Melk Racgap1 Cenpn Rrm2 Shcbp1 Prim1 Rfc3 Fen1 Ttk Mcm2 Cdc25c Plk4 Top2a Ccnb2 Mad2l1bp Ube2c Cdca7 Spdl1 Asf1b Mcm3
Zwilch Bub1b Slc52a3 Lig1 Mcm6 Ntrk2 Klhdc2 Cdc20 Sgo1 Cdk1 Ccna2 Pcna Knl1 Cdkn3 Kif4 Pimreg Stil Bora Ncapg Dipk1a Nek2 Preb Pbk Kif2c Ndc80
Fbxo5 Cenpi Cenpe Pole2 Anln Nup37
